Organism: Rattus norvegicus
Source: PathWhiz, Enrichment Map gene sets
Note: members projected from human orthologs

Genes (7):
Nfkb1, Plcb1, Prkcb, Gnb1, Hrh1, Gnaq, Itpr1

Pathway: Chloropyramine H1-Antihistamine Action
Identifier: PW058510
